# Hemorrhagic Fever, Argentinian

Organism: Homo sapiens
Source: DisGeNET, all sources
Class: Disease or Syndrome

Score below 0.1, mostly text-mined (9):
- CASP9 (caspase 9)
- GP2 (glycoprotein 2)
- GYPC (glycophorin C (Gerbich blood group))
- PLAAT4 (phospholipase A and acyltransferase 4)
- RIGI (RNA sensor RIG-I)
- ERVW-1 (endogenous retrovirus group W member 1, envelope)
- ERVK-6 (endogenous retrovirus group K member 6, envelope)
- ROBO3 (roundabout guidance receptor 3)
- ERVK-20 (endogenous retrovirus group K member 20)

UMLS: C0019097
